Organism: Macaca mulatta
Source: Gene Ontology annotations
Aspect: cellular component
Evidence codes: IBA biological aspect of ancestor; IEA electronic annotation

Genes annotated directly (7):
- PIK3R2 (phosphoinositide-3-kinase regulatory subunit 2): part of, IEA; IBA
- PIK3R1 (phosphoinositide-3-kinase regulatory subunit 1): part of, IBA; IEA
- PIK3R3 (phosphoinositide-3-kinase regulatory subunit 3): part of, IBA
- PIK3CA (phosphatidylinositol-4,5-bisphosphate 3-kinase catalytic subunit alpha): part of, IBA; IEA
- PIK3CD (phosphatidylinositol-4,5-bisphosphate 3-kinase catalytic subunit delta): part of, IEA
- PIK3CG (phosphatidylinositol-4,5-bisphosphate 3-kinase catalytic subunit gamma): part of, IBA
- PIK3CB (phosphatidylinositol-4,5-bisphosphate 3-kinase catalytic subunit beta): part of, IEA

GO term: phosphatidylinositol 3-kinase complex, class IA
A class I phosphatidylinositol 3-kinase complex that possesses 1-phosphatidylinositol-4-phosphate 3-kinase activity; comprises a catalytic class IA phosphoinositide 3-kinase (PI3K) subunit and an associated SH2 domain-containing regulatory subunit that is a member of a family of related proteins often called p85 proteins. Through the interaction with the SH2-containing adaptor subunits, Class IA PI3K catalytic subunits are linked to tyrosine kinase signaling pathways.
Identifier: GO:0005943
Synonyms: 1-phosphatidylinositol-4-phosphate 3-kinase, class IA complex; 1-phosphatidylinositol-4-phosphate kinase, class IA complex; class IA PI3K complex; phosphoinositide 3-kinase complex, class IA
Parent terms: is a phosphatidylinositol 3-kinase complex, class I
